Organism: Rattus norvegicus
Source: Rat Genome Database disease ontology annotations
Evidence codes: ISO sequence orthology

Genes annotated directly (1):
- Trim33 (tripartite motif-containing 33): ISO from OMIM

Disease: Developmental Dysplasia of the Hip 4
A debilitating condition characterized by incomplete formation of the acetabulum leading to dislocation of the femur, suboptimal joint function, and accelerated wear of the articular cartilage, resulting in arthritis. Caused by homozygous mutation in the TRIM33 gene on chromosome 1p13.
Identifier: DOID:9009376
Synonyms: DDH4
Parent terms: is a developmental dysplasia of the hip
